Brain Injuries
Mus musculus, miEAA, miRWalk Diseases mature

microRNAs (2):
mmu-miR-497a-5p mmu-miR-9-5p
